# (+)-LSD

Organism: Homo sapiens
Source: Probes & Drugs

Targets (4):
- HTR2A (5-hydroxytryptamine receptor 2A): agonist; biochemical pActivity 9.1
- HTR2B (5-hydroxytryptamine receptor 2B): agonist; biochemical pActivity 9.0
- HTR2C (5-hydroxytryptamine receptor 2C): agonist; biochemical pActivity 8.6
- HTR7 (5-hydroxytryptamine receptor 7): agonist; biochemical pActivity 8.0
